Organism: Candida parapsilosis CDC317
Source: Gene Ontology annotations
Aspect: molecular function
Evidence codes: IEA electronic annotation

Genes annotated directly (1):
- CPAR2_109260 (uncharacterized protein): enables, IEA

GO term: nascent polypeptide-associated complex binding
Binding to nascent polypeptide-associated complex, a heterodimeric protein complex that can reversibly bind to ribosomes and is located in direct proximity to newly synthesized polypeptide chains as they emerge from the ribosome.
Identifier: GO:1990593
Synonyms: NAC binding; NACA binding
Parent terms: is a protein-containing complex binding
